Disease: Cor pulmonale
Species: Homo sapiens
Database: Rat Genome Database disease ontology annotations
Description: A congestive heart failure that involves a failure of the right side of the heart and is characterized by an enlargement of the right ventricle of the heart as a response to increased resistance or high blood pressure in the lungs.
Identifier: DOID:8515
Synonyms: cardiopulmonary disease; pulmonary heart disease
Parent terms: is a congestive heart failure
Child terms with annotated genes: chronic pulmonary heart disease (31); acute pulmonary heart disease (1)
Evidence codes: IDA direct assay; IEP expression pattern

Genes annotated directly (4):
- AGER (advanced glycosylation end-product specific receptor): IEP PMID:21450080
- CX3CL1 (C-X3-C motif chemokine ligand 1): IDA PMID:20669672
- IL27 (interleukin 27): disease progression, IEP PMID:27403033
- TNF (tumor necrosis factor): IEP PMID:20669672

Further genes annotated to more specific terms (32):
TBX4, ADORA2A, RFC1, ATP13A3, CAPNS1, KCNK3, MIR23A, VIP, BMPR1B, HDAC1, FBXO32, PPARG, SOX17, ENG, HDAC5, ACVRL1, MFN1, ID1, SMAD9, BMPR1A, MFN2, HDAC4, TRIM63, CFTR, CPS1,
PTGIS, BMPR2, FGFR2, TNFSF4, RYR1, CAV1, FOXF1
